Organism: Mus musculus
Source: miEAA, GO Annotations indirect mature

microRNAs (38):
mmu-miR-1192, mmu-miR-125b-2-3p, mmu-miR-149-5p, mmu-miR-15a-5p, mmu-miR-17-5p, mmu-miR-194-5p, mmu-miR-1b-5p, mmu-miR-224-5p, mmu-miR-26a-5p, mmu-miR-297b-3p, mmu-miR-298-5p, mmu-miR-3065-5p, mmu-miR-30e-5p, mmu-miR-3110-5p, mmu-miR-329-3p, mmu-miR-3473d, mmu-miR-362-3p, mmu-miR-466a-3p, mmu-miR-466b-3p, mmu-miR-466c-3p, mmu-miR-466d-3p, mmu-miR-466e-3p, mmu-miR-466f-3p, mmu-miR-466i-3p, mmu-miR-466l-3p,
mmu-miR-466m-3p, mmu-miR-466o-3p, mmu-miR-466p-3p, mmu-miR-467g, mmu-miR-495-3p, mmu-miR-503-5p, mmu-miR-5108, mmu-miR-5125, mmu-miR-590-3p, mmu-miR-674-5p, mmu-miR-758-3p, mmu-miR-802-5p, mmu-miR-871-5p

microRNA set: P granule (GO:0043186)
